PMC3977183-supp M113.032136 mcp.M113.032136-3.pdf-2-SRC SRC
Homo sapiens, Enrichr library Rummagene kinases

Study: PMC3977183
Set type: gene sets mined from supplementary tables of open-access papers
Resource: https://rummagene.com/

Genes (42):
CCN4 STAB2 STC1 STIP1 STK16 STK17B TAB1 TACSTD2 TEC TGFB1 TGFBI TGFBR3 TLR4 TNFRSF10A TNFRSF10B TNFRSF10C TNFRSF10D TNFRSF11A TNFRSF11B TNFRSF13B TNFRSF21 TNFRSF8 TOP1 TPO TPT1
TPT1P8 TXNDC12 TYK2 TYMS UBE2I UBE2L3 UBE2L5 UCHL1 UFC1 UFM1 ULBP1 ULBP2 ULBP3 VCAM1 VEGFA VTA1 XPNPEP1
